muscle cell of abdominal 2 lateral transverse muscle 3
Drosophila melanogaster, Alliance of Genome Resources curated wild-type expression

Any muscle cell (FBbt:00005074) that is part of some abdominal 2 lateral transverse muscle 3 (FBbt:00058539).

Identifier: FBbt:00000723
Synonyms: A2 LT3 cell
Parent terms: is a muscle cell of A1-7 lateral transverse muscle 3; is a abdominal 2 lateral transverse muscle cell; part of abdominal 2 lateral transverse muscle 3

Genes expressed here (2):
- drl (derailed): (embryonic stage 15, RNA in situ) PMID:8787750; (embryonic stage 14, RNA in situ) PMID:8787750; 6 more
- ap (apterous): (embryonic stage, in situ reporter) PMID:1524829
